RWJ-68354
Homo sapiens, Probes & Drugs

Targets (11):
- CYP2D6 (cytochrome P450 family 2 subfamily D member 6 (gene/pseudogene)): cellular pActivity 6.7
- MAPK11 (mitogen-activated protein kinase 11): biochemical pActivity 8.18
- ADORA2A (adenosine A2a receptor): cellular pActivity 6.12
- MAPK12 (mitogen-activated protein kinase 12): biochemical pActivity 8.18
- MAPK13 (mitogen-activated protein kinase 13): biochemical pActivity 8.18
- CYP2C9 (cytochrome P450 family 2 subfamily C member 9): cellular pActivity 6.0
- SLC6A2 (solute carrier family 6 member 2): cellular pActivity 5.97
- MAPK14 (mitogen-activated protein kinase 14): biochemical pActivity 8.18
- ADORA1 (adenosine A1 receptor): cellular pActivity 6.17
- CYP3A4 (cytochrome P450 family 3 subfamily A member 4): cellular pActivity 6.0
- HTR2C (5-hydroxytryptamine receptor 2C): cellular pActivity 6.05
